Organism: Schizosaccharomyces pombe
Source: PomBase single-locus phenotype annotations

Genes whose perturbation gives this phenotype (178):
- hnt3: hnt3delta (deletion, cell growth assay) PMID:19264558
- swi10: swi10delta (deletion, competitive growth assay) PMID:30148840
- rps402: rps402delta (deletion, cell growth assay) PMID:19264558
- SPOM_SPBC19G7.18C: mrx17delta (deletion, cell growth assay) PMID:19264558
- mgr2: mgr2delta (deletion, cell growth assay) PMID:19264558
- bub1: bub1delta (deletion, cell growth assay) PMID:15821139
- ctr4: ctr4delta (deletion, cell growth assay) PMID:19264558
- sap18: sap18delta (deletion, cell growth assay) PMID:19264558
- fnx1: fnx1delta (deletion, cell growth assay) PMID:9710608
- rev1: rev1delta (deletion, cell growth assay) PMID:19264558
- rad9: rad9delta (deletion, cell growth assay) PMID:19264558
- rhp7: rhp7delta (deletion, cell growth assay) PMID:19264558
- vps15: vps15delta (deletion, cell growth assay) PMID:15821139
- tif308: tif308delta (deletion, cell growth assay) PMID:19264558
- mep33: mep33delta (deletion, cell growth assay) PMID:19264558
- SPOM_SPCC126.08C: SPCC126.08cdelta (deletion, cell growth assay) PMID:19264558
- ell1: ell1-1-465 (partial_amino_acid_deletion, Not assayed or wild type, cell growth assay) PMID:29043956; ell1delta (deletion, cell growth assay) PMID:33533152; ell1delta (deletion, cell growth assay) PMID:29043956; 2 more
- cds1: cds1delta (deletion, cell growth assay) PMID:15821139
- ppr7: ppr7delta (deletion, cell growth assay) PMID:19264558
- rad57: rad57delta (deletion, cell growth assay) PMID:19264558
- rad13: rad13delta (deletion, cell growth assay) PMID:19264558; rad13delta (deletion, competitive growth assay) PMID:30148840
- mus7 (DNA repair protein Mus7/Mms22): mus7delta (deletion, cell growth assay) PMID:19264558
- dsc3: dsc3delta (deletion, cell growth assay) PMID:19264558
- wee1: wee1delta (deletion, cell growth assay) PMID:15821139
- rpb9: rpb9-75-113 (partial_amino_acid_deletion, Not assayed or wild type, cell growth assay) PMID:33775921; rpb9-1-32 (partial_amino_acid_deletion, Not assayed or wild type, cell growth assay) PMID:33775921; rpb9delta (deletion, cell growth assay) PMID:33775921; 1 more
- rhp18: rhp18delta (deletion, competitive growth assay) PMID:30148840
- cch1: cch1delta (deletion, cell growth assay) PMID:19264558
- rad8: rad8delta (deletion, cell growth assay) PMID:19264558
- vps35: vps35delta (deletion, cell growth assay) PMID:19264558
- rad24: rad24delta (deletion, cell growth assay) PMID:19264558
- rdp1: rdp1delta (deletion, cell growth assay) PMID:19264558
- rps502: rps502delta (deletion, cell growth assay) PMID:19264558
- cut8: cut8delta (deletion, cell growth assay) PMID:19264558
- rtc5: rtc5delta (deletion, cell growth assay) PMID:19264558
- med10: med10delta (deletion, cell growth assay) PMID:19264558
- prf1: prf1delta (deletion, cell growth assay) PMID:19264558
- kin1 (MARK/PAR-1 kinase Kin1): kin1delta (deletion, cell growth assay) PMID:15821139; kin1delta (deletion, cell growth assay) PMID:19264558
- pds5: pds5delta (deletion, cell growth assay) PMID:19264558
- spo4: spo4delta (deletion, cell growth assay) PMID:19264558
- SPOM_SPCC594.02C (uncharacterized protein): SPCC594.02cdelta (deletion, cell growth assay) PMID:19264558
- ubc13: ubc13delta (deletion, competitive growth assay) PMID:30148840
- air1: air1delta (deletion, cell growth assay) PMID:19264558
- dbp7: dbp7delta (deletion, cell growth assay) PMID:19264558
- glm2: glm2delta (deletion, cell growth assay) PMID:19264558
- rev3 (DNA polymerase zeta catalytic subunit Rev3): rev3delta (deletion, cell growth assay) PMID:19264558
- dcd1: dcd1delta (deletion, cell growth assay) PMID:19264558; dcd1delta (deletion, cell growth assay) PMID:22927644
- sec65: sec65delta (deletion, cell growth assay) PMID:19264558
- SPOM_SPCC1259.08: SPCC1259.08delta (deletion, cell growth assay) PMID:19264558
- apl5: apl5delta (deletion, cell growth assay) PMID:19264558
- ddb1: ddb1delta (deletion, cell growth assay) PMID:19264558
- fep1: fep1delta (deletion, cell growth assay) PMID:19264558
- crb2: crb2delta (deletion, cell growth assay) PMID:19264558
- SPOM_SPBC32F12.07C: SPBC32F12.07cdelta (deletion, cell growth assay) PMID:19264558
- SPOM_SPBC1289.14: SPBC1289.14delta (deletion, cell growth assay) PMID:19264558
- ask1: ask1delta (deletion, cell growth assay) PMID:19264558
- mhf2: mhf2delta (deletion, cell growth assay) PMID:19264558
- ase1 (antiparallel microtubule cross-linking factor Ase1): ase1delta (deletion, cell growth assay) PMID:19264558
- hit1: hit1delta (deletion, cell growth assay) PMID:19264558
- puf1: puf1delta (deletion, cell growth assay) PMID:19264558
- spo20: spo20delta (deletion, cell growth assay) PMID:19264558
- nup37: nup37delta (deletion, cell growth assay) PMID:19264558
- ssb3 (DNA replication factor A subunit Ssb3): ssb3delta (deletion, cell growth assay) PMID:19264558
- rpl901: rpl901delta (deletion, cell growth assay) PMID:19264558
- zhf1: zhf1delta (deletion, cell growth assay) PMID:19264558
- rtt109: rtt109delta (deletion, cell growth assay) PMID:19264558
- SPOM_SPBC1778.09: SPBC1778.09delta (deletion, cell growth assay) PMID:19264558
- ubp16: ubp16delta (deletion, cell growth assay) PMID:19264558
- swi6 (heterochromatin (HP1) family chromodomain protein Swi6): swi6delta (deletion, cell growth assay) PMID:19264558
- cul3: cul3delta (deletion, cell growth assay) PMID:19264558
- dbl2: dbl2delta (deletion, cell growth assay) PMID:19264558
- omh1: omh1delta (deletion, cell growth assay) PMID:19264558
- dad5 (DASH complex subunit Dad5): dad5delta (deletion, cell growth assay) PMID:19264558
- rad51: rad51delta (deletion, cell growth assay) PMID:19264558; rad51delta (deletion, cell growth assay) PMID:19185548
- cyc3: cyc3delta (deletion, cell growth assay) PMID:19264558
- naa35: naa35delta (deletion, cell growth assay) PMID:19264558
- cgs1: cgs1delta (deletion, cell growth assay) PMID:19264558
- brc1: brc1delta (deletion, cell growth assay) PMID:22927644
- dad2: dad2delta (deletion, cell growth assay) PMID:19264558
- mre11: mre11delta (deletion, cell growth assay) PMID:19264558
- cdc20: cdc20-P287R (amino_acid_mutation, Not assayed or wild type, cell growth assay) PMID:34228709
- tan1: tan1delta (deletion, cell growth assay) PMID:19264558
- are2: are2delta (deletion, cell growth assay) PMID:19264558
- big1: big1delta (deletion, cell growth assay) PMID:19264558
- clr4: clr4delta (deletion, cell growth assay) PMID:19264558
- bdc1: bdc1delta (deletion, cell growth assay) PMID:19264558
- rps102: rps102delta (deletion, cell growth assay) PMID:19264558
- SPOM_SPBC1773.12: SPBC1773.12delta (deletion, cell growth assay) PMID:19264558
- csn1: csn1delta (deletion, cell growth assay) PMID:19264558
- caf1: caf1delta (deletion, cell growth assay) PMID:19264558
- trt1: trt1delta (deletion, cell growth assay) PMID:19264558
- deg1: deg1delta (deletion, cell growth assay) PMID:19264558
- rad16: rad16delta (deletion, competitive growth assay) PMID:30148840
- mrpl1: mrpl1delta (deletion, cell growth assay) PMID:19264558
- nop52: nop52delta (deletion, cell growth assay) PMID:19264558
- rad1 (checkpoint clamp complex protein Rad1): rad1delta (deletion, cell growth assay) PMID:19264558
- spt3: spt3delta (deletion, cell growth assay) PMID:19264558
- mal3 (microtubule-binding protein Mal3): mal3delta (deletion, cell growth assay) PMID:19264558
- nse2: nse2-SA (amino_acid_mutation, Not assayed or wild type, cell growth assay) PMID:21976700
- mus81: mus81-R165A,R168A,K176A,K181A (amino_acid_mutation, Not assayed or wild type, cell growth assay) PMID:23982516; mus81-Y122A,R123A (amino_acid_mutation, Not assayed or wild type, cell growth assay) PMID:23982516; mus81-deltaWH (partial_amino_acid_deletion, Not assayed or wild type, cell growth assay) PMID:23982516; 4 more
- mrh5 (RNA helicase): mrh5delta (deletion, cell growth assay) PMID:19264558
- gms2: gms2delta (deletion, cell growth assay) PMID:19264558
- cuf1: cuf1delta (deletion, cell growth assay) PMID:19264558
- myo2: myo2delta (deletion, cell growth assay) PMID:19264558
- csi1 (protein Csi1): csi1delta (deletion, cell growth assay) PMID:19264558
- hus1: hus1delta (deletion, cell growth assay) PMID:19264558
- ccr4: ccr4delta (deletion, cell growth assay) PMID:19264558
- cbp1: cbp1delta (deletion, cell growth assay) PMID:19264558
- rgp1: rgp1delta (deletion, cell growth assay) PMID:19264558
- dbl1: dbl1delta (deletion, cell growth assay) PMID:19264558
- cyp9: cyp9delta (deletion, cell growth assay) PMID:19264558
- rps1701: rps1701delta (deletion, cell growth assay) PMID:19264558
- alp14: alp14delta (deletion, cell growth assay) PMID:19264558
- scs7: scs7delta (deletion, cell growth assay) PMID:19264558
- ryh1: ryh1delta (deletion, cell growth assay) PMID:19264558
- SPOM_SPBC16A3.17C: SPBC16A3.17cdelta (deletion, cell growth assay) PMID:19264558
- mik1: mik1delta (deletion, cell growth assay) PMID:15821139
- pho7: pho7delta (deletion, cell growth assay) PMID:19264558
- ctp1: ctp1delta (deletion, cell growth assay) PMID:19264558
- SPOM_SPBC713.07C: SPBC713.07cdelta (deletion, cell growth assay) PMID:19264558
- gpi17: gpi17delta (deletion, cell growth assay) PMID:19264558
- nse6: nse6delta (deletion, cell growth assay) PMID:19264558
- pab1: pab1delta (deletion, cell growth assay) PMID:19264558
- dom34: dom34delta (deletion, cell growth assay) PMID:19264558
- hhp1: hhp1delta (deletion, cell growth assay) PMID:15821139
- nem1: nem1delta (deletion, cell growth assay) PMID:19264558
- SPOM_SPAC1805.14 (uncharacterized protein): SPAC1805.14delta (deletion, cell growth assay) PMID:19264558
- wos2: wos2delta (deletion, cell growth assay) PMID:19264558
- ppk14: ppk14delta (deletion, cell growth assay) PMID:19264558
- rhp41: rhp41delta (deletion, cell growth assay) PMID:19264558
- rsa1: rsa1delta (deletion, cell growth assay) PMID:19264558
- rrp14: rrp14delta (deletion, cell growth assay) PMID:19264558
- plc1: plc1delta (deletion, cell growth assay) PMID:19264558
- pub1: pub1delta (deletion, cell growth assay) PMID:19264558
- SPOM_SPAC9G1.07: SPAC9G1.07delta (deletion, cell growth assay) PMID:19264558
- srs2: srs2delta (deletion, cell growth assay) PMID:19264558
- cao1: cao1delta (deletion, cell growth assay) PMID:19264558
- cdt2: cdt2delta (deletion, cell growth assay) PMID:19264558; cdt2delta (deletion, cell growth assay) PMID:12871901; cdt2-M1 (partial_amino_acid_deletion, cell growth assay) PMID:12871901
- wis1: wis1delta (deletion, cell growth assay) PMID:15821139
- pap1: pap1delta (deletion, cell growth assay) PMID:19264558
- pku80: pku80delta (deletion, cell growth assay) PMID:19264558
- pop2: pop2delta (deletion, cell growth assay) PMID:19264558
- raf2: raf2delta (deletion, cell growth assay) PMID:19264558
- rad55: rad55delta (deletion, cell growth assay) PMID:19264558
- gpi13: gpi13delta (deletion, cell growth assay) PMID:19264558
- epe1: epe1delta (deletion, cell growth assay) PMID:33533152
- SPOM_SPBC56F2.05C: SPBC56F2.05cdelta (deletion, cell growth assay) PMID:19264558
- imp1: imp1delta (deletion, cell growth assay) PMID:19264558
- rad54 (DNA repair protein): rad54delta (deletion, cell growth assay) PMID:19264558
- vps901: vps901delta (deletion, cell growth assay) PMID:19264558
- nse5: nse5delta (deletion, cell growth assay) PMID:19264558
- epr1: epr1delta (deletion, cell growth assay) PMID:19264558
- rad3: rad3delta (deletion, cell growth assay) PMID:19264558
- mfc1: mfc1delta (deletion, cell growth assay) PMID:19264558
- eme1 (Holliday junction resolvase subunit Eme1): eme1delta (deletion, cell growth assay) PMID:19264558
- ste20: ste20delta (deletion, cell growth assay) PMID:19264558
- ccq1: ccq1delta (deletion, cell growth assay) PMID:19264558
- vps17 (retromer complex subunit Vps17): vps17delta (deletion, cell growth assay) PMID:19264558
- nbl1: nbl1delta (deletion, cell growth assay) PMID:19264558
- bdf1: bdf1delta (deletion, cell growth assay) PMID:19264558
- elp4: elp4delta (deletion, cell growth assay) PMID:19264558
- chk1: chk1delta (deletion, cell growth assay) PMID:15821139
- gad8: gad8delta (deletion, cell growth assay) PMID:15821139
- ubi1: ubi1delta (deletion, cell growth assay) PMID:19264558
- ppr2 (PPR repeat-containing protein Ppr2): ppr2delta (deletion, cell growth assay) PMID:19264558
- dsc4: dsc4delta (deletion, cell growth assay) PMID:19264558
- ivn1: ivn1delta (deletion, cell growth assay) PMID:19264558
- sst2: sst2delta (deletion, cell growth assay) PMID:19264558
- rhp14 (DNA repair protein): rhp14delta (deletion, cell growth assay) PMID:19264558; rhp14delta (deletion, competitive growth assay) PMID:30148840
- oca2: oca2delta (deletion, cell growth assay) PMID:15821139
- myo1: myo1delta (deletion, cell growth assay) PMID:19264558
- SPOM_SPBC557.02C (uncharacterized protein): SPBC557.02cdelta (deletion, cell growth assay) PMID:19264558
- rad26: rad26delta (deletion, cell growth assay) PMID:19264558
- arp42: arp42delta (deletion, cell growth assay) PMID:19264558
- rad17: rad17delta (deletion, cell growth assay) PMID:19264558
- pnk1: pnk1delta (deletion, cell growth assay) PMID:19264558
- rcd1: rcd1delta (deletion, cell growth assay) PMID:19264558
- uge1: uge1delta (deletion, cell growth assay) PMID:19264558
- ath1 (ataxin-2-like protein): ath1delta (deletion, cell growth assay) PMID:19264558

Phenotype: sensitive to 4-nitroquinoline N-oxide
A phenotype observed in the vegetative growth phase of the life cycle in which cells show increased sensitivity to 4-nitroquinoline N-oxide. Cells stop growing (and may die) at a concentration of 4-nitroquinoline N-oxide that allows wild type cells to grow.
Identifier: FYPO:0001098
Synonyms: hypersensitive to 4-nitroquinoline N-oxide; sensitive to 4-nitroquinoline N-oxide during vegetative growth; sensitive to 4-NQO; sensitive to 4NQO
Parent terms: is a increased sensitivity to chemical during vegetative growth
